Compound: CID 4101591
Species: Homo sapiens
Database: DGIdb

Targets (15):
- ATAD5 (ATPase family AAA domain containing 5): DTC
- CASP3 (caspase 3): DTC
- EHMT2 (euchromatic histone lysine methyltransferase 2): DTC
- MAPK1 (mitogen-activated protein kinase 1): DTC
- MAPT (microtubule associated protein tau): DTC
- NFKB1 (nuclear factor kappa B subunit 1): DTC
- NFKB2 (nuclear factor kappa B subunit 2): DTC
- RAB9A (RAB9A, member RAS oncogene family): DTC
- RELA (RELA proto-oncogene, NF-kB subunit): DTC
- SENP6 (SUMO specific peptidase 6): DTC
- SENP7 (SUMO specific peptidase 7): DTC
- SENP8 (SUMO peptidase family member, NEDD8 specific): DTC
- SMN1 (survival of motor neuron 1, telomeric): DTC
- SMN2 (survival of motor neuron 2, centromeric): DTC
- TP53 (tumor protein p53): DTC
